Organism: Mus musculus
Source: miEAA, miRTarBase mature

microRNAs (16):
- mmu-miR-329-3p
- mmu-miR-3077-3p
- mmu-miR-362-3p
- mmu-miR-342-3p
- mmu-miR-466i-3p
- mmu-miR-760-5p
- mmu-miR-467f
- mmu-miR-669f-3p
- mmu-miR-466f-3p
- mmu-miR-343
- mmu-miR-3473c
- mmu-miR-466m-3p
- mmu-miR-466o-3p
- mmu-miR-692
- mmu-miR-377-3p
- mmu-miR-1896

microRNA set: Zfp839
